Organism: Homo sapiens
Source: miEAA, miRBase Seed family mature

microRNAs (3):
- hsa-miR-18a-5p
- hsa-miR-18b-5p
- hsa-miR-4735-3p

microRNA set: AAGGUGC
